Aortic Aneurysm, Abdominal
Homo sapiens, Comparative Toxicogenomics Database

Identifier: MESH:D017544

Therapeutic target genes (2):
- DAPK1 (death associated protein kinase 1): PMID 34796763
- ACE2 (angiotensin converting enzyme 2): PMID 25301841

Marker or mechanism genes (9):
- MMP14 (matrix metallopeptidase 14): PMID 19010778
- SOD2 (superoxide dismutase 2): PMID 17196988
- PTGS2 (prostaglandin-endoperoxide synthase 2): PMID 16514081
- DAB2IP (DAB2 interacting protein): PMID 20622881
- PARP1 (poly(ADP-ribose) polymerase 1): PMID 30354818
- AGTR1 (angiotensin II receptor type 1): PMID 22539767
- AGT (angiotensinogen): PMID 16514081, 20937366, 22539767, 25301841, 30354818
- MMP9 (matrix metallopeptidase 9): PMID 17196988
- NCF1 (neutrophil cytosolic factor 1): PMID 16864727
